GO term: response to parathyroid hormone
Species: Canis lupus familiaris
Database: Gene Ontology annotations
Description: Any process that results in a change in state or activity of a cell or an organism (in terms of movement, secretion, enzyme production, gene expression, etc.) as a result of a parathyroid hormone stimulus.
Identifier: GO:0071107
Synonyms: response to parathyroid hormone stimulus
Parent terms: is a response to hormone
Child terms with annotated genes: cellular response to parathyroid hormone stimulus (1)
Aspect: biological process
Evidence codes: IEA electronic annotation

Genes annotated directly (1):
- CITED1 (Cbp/p300 interacting transactivator with Glu/Asp rich carboxy-terminal domain 1): involved in, IEA

Further genes annotated to more specific terms (1):
SOST
